# gonadal disease

Organism: Homo sapiens
Source: Harmonizome dataset DISEASES Text-mining Gene-Disease Association Evidence Scores
Set type: disease
Association: gene-disease associations from automated text-mining of biomedical literature
Measurement: association by text-mining

An endocrine system disease that is located_in the gonads. (Human Disease Ontology, DOID_2277)

Genes (482):
SHBG, AR, GNRH1, ANOS1, SULT2A1, PROKR2, INS, SRY, POMC, PRL, PROK2, IGF1, KISS1R, GNRHR, AMH, HSD3B1, FGFR1, SRD5A2, LEP, CHD7, HSD17B1P1, FGF8, CYP21A2, TRH, NR0B1,
LHCGR, NSMF, HSD17B3, KLK3, FSHR, TAC3, INSL3, PDE5A, TACR3, PROP1, WT1, INSR, STS, ZFY, BGLAP, HS6ST1, IGFBP1, GHRH, NR5A1, CYP17A1, HSD3B2, KISS1, DCAF17, CYP19A1, ESR1,
SEM1, IGFBP3, KRTAP9-3, PTH, BBS1, OTUD4, AMHR2, STAR, RNF216, OTUD4P1, CRH, SLC29A3, HFE, HESX1, CTDP1, FTL, FTH1, SRD5A1, CRP, LHB, FLRT3, TTC8, PCSK1, BBS4, BBS12,
GHRL, CALCA, BBS10, SOX9, CYP11B1, SHOX, VCX2, SLC10A7, LEPR, FSHB, GALT, HJV, SPAG11A, SPATA7, NR3C1, VCX3A, TF, IHH, PHF6, INHA, SPAG11B, BBS7, STUB1, ALB, DMXL2,
DHH, SEMA3A, SERPINA6, BBS5, NHLH2, ALPL, H6PD, ALMS1, ALPG, ALPP, AASS, HSD17B6, POR, NDN, DMRT2, NR3C2, PGR, NCOA2, CGNL1, SST, REN, SPAG5, PSMC3IP, BBS2, IL17RD,
PTER, SNRPN, VCX, ZNF274, RAB3GAP1, HSD11B1, GGN, FGF17, NLGN4X, APPL1, GOLGA8F, GOLGA8EP, GOLGA8G, TMOD3, LSM6, NIPA2, EBF2, GH1, SPRY4, AMELY, PPARG, RXFP2, VCX3B, HELQ, WHAMMP3,
FST, ARSL, NAMPT, HSD17B13, TRPC6, AFP, XG, NPY, LHX3, MIB2, RBM28, AIRE, IL6, TFR2, FOXL2, DMRT1, IRS1, ACP3, WHAMM, ZFX, SETDB1, RETN, TWNK, AVP, CAPN10,
FTHL17, LMNA, DENND1A, SYNE2, ACE, APOB, CUL4B, MC4R, AMELX, HAMP, TSHZ1, NKX2-6, TSPY1, RSPO1, APOD, NPFFR1, NPAP1, WNT7A, PLPP1, FEZF1, BSCL2, YIPF7, POLG2, RAB3GAP2, SOX3,
SLC40A1, CYP11B2, GK, TSPY10, TSPY3, ABI3, KL, CLEC2A, SIM1, CYFIP1, CD4, NDP, APOA1, GHR, DBT, EMX2, UMODL1, ARID4B, SERPINE1, IL1RAPL1, FN1, AGPAT2, THADA, SORBS1, LMNB2,
PYY, RBP4, PIP, ESR2, CD34, BMP15, DUSP6, FGFR2, USP26, FGF1, JMY, PLG, GDF6, EXOC7, BRCA2, GALK1, RAB33A, RPRM, COG2, ST13, HMGA2, TNF, CMC4, TNFRSF11B, UGT2B28,
CSH2, MAPK6, ARL6, FBN3, P4HTM, BICC1, GNAS, GML, PSMC3, CEP290, DAZL, SNRPE, ALX4, NMRK2, GCG, POLR3B, HSD17B1, AKR1C3, FMR1, FIGLA, FGF23, IGF2, TBX19, PAX2, SLC25A4,
PRDM9, TLN2, PIWIL4, NPS, KIFC3, RIN2, CARTPT, LIN28B, IGFBP4, IGSF1, ENC1, MKRN3, ETF1, PMM1, PLK4, MCM8, CNBP, TSGA10, WFS1, RPS4Y1, ALX3, ALG6, DECR1, POLG, POLR3A,
KAT7, MAMLD1, HARS1, NNT, ECEL1, BBS9, DLX5, YIPF2, ATAD3C, ACSBG1, DLST, CYP11A1, EMX1, GLDN, SOX10, HDC, NR6A1, STK11, FGF9, PRM1, BEST1, GDF9, ROBO3, TBX4, ARAF,
SHKBP1, GPR83, RAD54B, NOC2L, HRH2, CSN2, MEA1, UCP2, CTRL, ADRB3, ATL1, NF1, SET, PIAS3, PPP1R12A, CST1, STXBP3, HOXA5, TBC1D4, FTO, ANLN, KLF15, ECI1, PAPSS2, CYP2B6,
PON3, GUSB, FHL1, PEA15, FOXJ2, ELP1, TNFRSF4, POU5F1B, IGFBP5, TRPC3, NPHS1, TBX3, CRYGB, ACTN4, OTX2, F2, DHCR7, TMBIM6, ATRX, SEMA7A, ADD2, GPR143, UBC, MPG, RPS27A,
CUTA, HOXD10, KLF10, PROK1, RHCG, MIR197, UBB, MECOM, BMP5, NR5A2, KRT14, SPRY2, MLLT1, NOTCH1, SEMA3F, CAMK2B, SPTA1, SOX5, CKAP5, GAL, PDGFA, BSN, CALB2, HDAC8, AGO2,
ERBB2, NHEJ1, FANCM, ALX1, MLANA, TNFSF11, TMPO, CALCR, DDX4, GABRG3, DAND5, IRS4, GATA6, SDC3, NCEH1, ZKSCAN7, PREPL, APOBEC3B, OXT, CSH1, TRPS1, PSG5, SYNPO, FRY, POLK,
CHD1L, DCLRE1C, ADD1, SNRPD2, GAB1, ANK1, CD2AP, MIR183, CRLF1, FEN1, WNT10B, MKI67, RAB18, UGT2B11, SLC35E2B, CLEC3A, UGT2B10, NHERF2, CPE, ADGRV1, CYTL1, CYS1, CLEC2B, GREB1, SIL1,
GZMM, CES1, MPLKIP, LY96, UGT2B15, SDCCAG8, HIRA, AZU1, UTF1, GCM1, TRO, CLEC10A, ROCK2, IGFBP2, GGT2P, PMM2, CASR, AQP9, BRCA1, CAMK2G, CBX3, MN1, PGC, EED, CST4,
SOX2, EXOSC4, GBA2, INHBA, DMPK, HNRNPK, POU5F1
